# Y119C1A.1

Organism: Caenorhabditis elegans
Source: WormEnrichr library PPI Hubs BioGRID 2018
Set type: interaction partners of the named gene

Genes (10):
- eya-1 (Protein phosphatase eya-1)
- gei-4 (BZIP domain-containing protein)
- ima-3 (Importin subunit alpha-3)
- lit-1 (Serine/threonine kinase NLK)
- nhr-111 (Nuclear hormone receptor family member nhr-111)
- pat-12 (Protein pat-12)
- rpy-1 (43 kDa receptor-associated protein of the synapse homolog)
- taf-9 (Transcription initiation factor TFIID subunit 9)
- twnk-1 (SF4 helicase domain-containing protein)
- vab-3 (Paired box protein 6 homolog)
